Organism: Drosophila melanogaster
Source: Gene Ontology annotations
Aspect: biological process
Evidence codes: IBA biological aspect of ancestor; ISS sequence or structural similarity; NAS non-traceable author statement

Genes annotated directly (6):
- ATPsynO (ATP synthase, oligomycin sensitivity conferring protein): involved in, ISS; IBA
- SdhD (Succinate dehydrogenase, subunit D): involved in, NAS PMID:37823874
- SdhBL (Succinate dehydrogenase, subunit B (iron-sulfur)-like): involved in, NAS PMID:37823874
- SdhAL (Succinate dehydrogenase, subunit A (flavoprotein)-like): involved in, NAS PMID:37823874
- mt:ATPase8 (mitochondrial ATPase subunit 8): involved in, ISS
- SdhCL (Succinate dehydrogenase, subunit C-like): involved in, NAS PMID:37823874

Genes annotated directly: involved in, IBA (8):
- ATPsynF (ATP synthase, subunit F)
- ATPsynG (ATP synthase, subunit G)
- ATPsynGL (ATP synthase, subunit G-like)
- ATPsynbeta (ATP synthase, beta subunit)
- ATPsynE (ATP synthase, subunit E)
- ATPsynepsilonL (ATP synthase, epsilon subunit-like)
- sun (stunted)
- ATPsynbetaL (ATP synthase, beta subunit-like)

Complexes and other annotated entities (1):
- Mitochondrial respiratory chain complex II, testis-specific variant: involved in, NAS PMID:37823874

GO term: proton motive force-driven mitochondrial ATP synthesis
The chemical reactions and pathways resulting in the formation of ATP driven by transport of protons across a mitochondrial membrane to generate an electrochemical gradient (proton-motive force).
Identifier: GO:0042776
Parent terms: is a proton motive force-driven ATP synthesis; part of oxidative phosphorylation
